proteasomal protein catabolic process
Homo sapiens, Harmonizome dataset GO Biological Process Annotations 2025

The chemical reactions and pathways resulting in the breakdown of a protein or peptide by hydrolysis of its peptide bonds that is mediated by the proteasome. (Gene Ontology, GO_0010498)

Link: http://amigo.geneontology.org/amigo/term/GO:0010498
Set type: biological process
Association: gene-biological process associations from curated gene annotations
Measurement: association by literature curation

Genes (373):
ADRM1, AFG2B, AGAP3, AMBRA1, AMFR, ANKRD9, ANKZF1, APPBP2, ARIH2, ARMC8, ARRB1, ARRB2, ASB1, ASB11, ASB2, ASB9, ATE1, ATF6, ATXN3, ATXN3L, AUP1, AXIN1, AXIN2, BAG6, BFAR,
BIRC2, BMAL1, BRSK2, BTRC, CALR, CALR3, CANX, CARD16, CCDC47, CCIN, CDC34, CLOCK, CRBN, CSNK1A1, CTNNB1, CUL1, CUL3, CUL4A, CUL4B, CUL5, DCAF1, DCAF11, DCAF13, DDB1, DDI1,
DDI2, DDIT3, DERL1, DERL2, DERL3, DNAJB12, DNAJB2, DNAJB9, DNAJC10, DTL, DTX4, ECPAS, EDEM1, EDEM2, EDEM3, ENC1, ERCC8, ERLEC1, ERLIN1, ERLIN2, FAF1, FAF2, FAM8A1, FBXL17, FBXL19,
FBXL22, FBXO11, FBXO17, FBXO2, FBXO27, FBXO44, FBXO45, FBXO6, FBXO7, FBXO9, FBXW11, FBXW5, FBXW7, FEM1B, FEM1C, FOXRED2, GAN, GET4, GID4, GID8, GSK3A, GSK3B, HECTD3, HERPUD1, HSP90B1,
HSPA5, HUWE1, IFI27, ITCH, IVNS1ABP, JKAMP, KAT5, KBTBD12, KBTBD2, KBTBD3, KBTBD6, KBTBD7, KBTBD8, KCMF1, KCTD10, KCTD13, KCTD17, KCTD2, KCTD5, KEAP1, KIF14, KLHDC2, KLHDC3, KLHL1, KLHL10,
KLHL11, KLHL12, KLHL17, KLHL18, KLHL2, KLHL20, KLHL21, KLHL22, KLHL23, KLHL24, KLHL27, KLHL28, KLHL29, KLHL3, KLHL30, KLHL35, KLHL38, KLHL4, KLHL40, KLHL41, KLHL42, KLHL5, KLHL6, KLHL7, KLHL8,
LOC122513141, LRRC75A, MAEA, MAN1A1, MAN1A2, MAN1B1, MAN1C1, MARCHF6, MDM2, MIDN, MMP1, MTA1, NCCRP1, NEDD4L, NFE2L2, NHLRC1, NHLRC3, NPLOC4, NR1D1, NSFL1C, OS9, OTULIN-DT, PCBP2, PCNP, PELI1,
PEX10, PEX12, PJA2, PLAA, PMAIP1, PML, PPP2R5C, PRAME, PRAMEF1, PRAMEF10, PRAMEF11, PRAMEF12, PRAMEF13, PRAMEF14, PRAMEF15, PRAMEF17, PRAMEF18, PRAMEF19, PRAMEF2, PRAMEF20, PRAMEF22, PRAMEF26, PRAMEF33, PRAMEF4, PRAMEF5,
PRAMEF6, PRAMEF7, PRAMEF8, PRAMEF9, PRKN, PROC, PRPF19, PSMA1, PSMA2, PSMA3, PSMA4, PSMA5, PSMA6, PSMA7, PSMA8, PSMB1, PSMB10, PSMB11, PSMB2, PSMB3, PSMB4, PSMB5, PSMB6, PSMB7, PSMB8,
PSMB9, PSMC1, PSMC2, PSMC3, PSMC4, PSMC5, PSMC6, PSMD1, PSMD11, PSMD12, PSMD13, PSMD14, PSMD2, PSMD3, PSMD4, PSMD6, PSMD7, PSMD8, PSME4, RAD23A, RAD23B, RBCK1, RBX1, RCN3, RFFL,
RHBDD1, RHBDD2, RHOBTB3, RMND5A, RMND5B, RNF103, RNF121, RNF122, RNF126, RNF139, RNF145, RNF175, RNF185, RNF186, RNF187, RNF216, RNF34, RNF4, RNF41, RNF5, RNF7, SEC61B, SEL1L, SEL1L2, SELENOS,
SEM1, SGTA, SH3BGRL, SHARPIN, SIAH1, SIAH2, SIAH3, SIRT1, SIRT2, SKP1, SLC25A23, SMURF1, SMURF2, SOCS2, SOCS4, SOCS6, SPOP, SPOPL, SPSB1, SPSB2, SPSB3, SPSB4, STT3B, STUB1, SYVN1,
TBL1X, TBL1XR1, TBX21, TMEM129, TMEM67, TMUB1, TMUB2, TNFAIP1, TOPORS, TOR1A, TRIM13, TRIM2, TRIM21, TRIM25, TRIM26, TRIM28, TRIM3, TRIM45, TRIM71, TRIM72, TRIM9, TRIP12, UBE2A, UBE2B, UBE2C,
UBE2D1, UBE2D3, UBE2G1, UBE2G2, UBE2J1, UBE2J2, UBE2N, UBE2S, UBE2U, UBE2W, UBE3A, UBE3D, UBE4A, UBE4B, UBQLN1, UBQLN2, UBR1, UBR2, UBR4, UBR5, UBXN1, UBXN10, UBXN11, UBXN2A, UBXN2B,
UBXN4, UBXN6, UBXN7, UBXN8, UCHL1, UFD1, USP19, USP44, UXT, VCP, VHL, WDR26, WFS1, WWP1, WWP2, XBP1, YOD1, ZFAND2A, ZFAND2B, ZNRF1, ZNRF2, ZNRF4, ZSWIM8
